Organism: Sus scrofa
Source: Gene Ontology annotations
Aspect: biological process
Evidence codes: IBA biological aspect of ancestor; IEA electronic annotation; ISS sequence or structural similarity

Genes annotated directly (3):
- ATP2B1 (ATPase plasma membrane Ca2+ transporting 1): involved in, ISS; IBA
- HCRTR1 (hypocretin receptor 1): involved in, IEA; ISS
- HCRTR2 (hypocretin receptor 2): involved in, ISS; IEA

Genes annotated directly: involved in, IBA (15):
- CRSP3 (mediator complex subunit 23)
- TRPC5 (transient receptor potential cation channel subfamily C member 5)
- CRSP-2 (calcitonin receptor-stimulating peptide-2)
- CAV2 (caveolin 2)
- F1S983
- TRPC7 (transient receptor potential cation channel subfamily C member 7)
- TRPC6 (transient receptor potential cation channel subfamily C member 6)
- ASPH (aspartate beta-hydroxylase)
- ATP2B4 (ATPase plasma membrane Ca2+ transporting 4)
- F1SUY7
- CAV3 (caveolin 3)
- CAV1 (caveolin 1)
- LOC396563 (calcitonin-related polypeptide beta)
- TRPC4 (transient receptor potential cation channel subfamily C member 4)
- TRPC3 (transient receptor potential cation channel subfamily C member 3)

Genes annotated directly: involved in, IEA (7):
- BOK (BCL2 family apoptosis regulator BOK)
- HRC (histidine rich calcium binding protein)
- ITPR1 (inositol 1,4,5-trisphosphate receptor type 1)
- TUNAR (transmembrane neural differentiation associated intracellular calcium regulator)
- SLC8B1 (solute carrier family 8 member B1)
- PLN (phospholamban)
- F2 (coagulation factor II, thrombin)

Genes annotated directly: involved in, IBA; IEA (5):
TMEM178A SLC35G1 ATP2B2 TRPC1 ATP2B3

Further genes annotated to more specific terms (8):
- CACNA1A (calcium voltage-gated channel subunit alpha1 A)
- CALB2 (calbindin 2)
- CNR1 (cannabinoid receptor 1)
- GRID2IP (Grid2 interacting protein)
- KCNH1 (potassium voltage-gated channel subfamily H member 1)
- SV2B (synaptic vesicle glycoprotein 2B)
- TSPOAP1 (TSPO associated protein 1)
- WNT5A (Wnt family member 5A)

GO term: regulation of cytosolic calcium ion concentration
Any process involved in the maintenance of an internal steady state of calcium ions within the cytosol of a cell or between the cytosol and its surroundings.
Identifier: GO:0051480
Synonyms: calcium ion homeostasis in cytosol; cytosolic calcium ion concentration regulation; regulation of calcium ion concentration in cytosol
Parent terms: is a intracellular calcium ion homeostasis
Child terms with annotated genes: regulation of presynaptic cytosolic calcium ion concentration (7); regulation of postsynaptic cytosolic calcium ion concentration (4)
